# PMC5364060-NIHMS808256-supplement-supp table1.xlsx-ST1b-G2M Pathways Up - Genes-Myc Targets V2

Organism: Homo sapiens
Source: Enrichr library Rummagene signatures
Set type: gene sets mined from supplementary tables of open-access papers
Resource: https://rummagene.com/

Labelled up (11):
- DDX18 (DEAD-box helicase 18)
- GNL3 (G protein nucleolar 3)
- HSPD1 (heat shock protein family D (Hsp60) member 1)
- MCM5 (minichromosome maintenance complex component 5)
- NOLC1 (nucleolar and coiled-body phosphoprotein 1)
- PLK1 (polo like kinase 1)
- PUS1 (pseudouridine synthase 1)
- SLC29A2 (solute carrier family 29 member 2)
- TCOF1 (treacle ribosome biogenesis factor 1)
- TMEM97 (transmembrane protein 97)
- WDR43 (WD repeat domain 43)

Study: PMC5364060
